Organism: Homo sapiens
Source: CellMarker 2.0
Tissue: Lung
Condition: Lung Adenocarcinoma

Marker genes (3):
- CD3E (CD3 epsilon subunit of T-cell receptor complex): experiment (PMID 34663877)
- CD40LG (CD40 ligand): experiment (PMID 34663877)
- IL7R (interleukin 7 receptor): experiment (PMID 34663877)

Cell type: Conventional T(Tconv) cell, Lung, Lung Adenocarcinoma
Papers: Single-cell RNA sequencing reveals distinct tumor microenvironmental patterns in lung adenocarcinoma. Oncogene 2021 (PMID 34663877)
